TUFT1 (Homo sapiens): relations recorded in curated interaction databases

TUFT1 interacts with ABCD3 (IntAct/BioGRID) [PMID 21988832]; ATF1 (IntAct/BioGRID) [PMID 26186194, 28514442, 33961781]; ATF2 (BIND) [PMID 15546613]; BIRC2 (IntAct/BioGRID) [PMID 21516116]; BMAL1 (IntAct/BioGRID) [PMID 27173435]; CAVIN1 (IntAct/BioGRID) [PMID 27173435]; CCDC33 (BioGRID) [PMID 25416956]; CCDC93 (IntAct/BioGRID) [PMID 27173435]; CCHCR1 (IntAct/BioGRID) [PMID 27173435]; CCR1 (BioGRID) [PMID 33961781]; CEP76 (IntAct/BioGRID) [PMID 25416956]; CLOCK (IntAct/BioGRID) [PMID 27173435]; CREB1 (IntAct/BioGRID) [PMID 26186194, 28514442, 33961781]; CUL4A (BioGRID) [PMID 32235678]; CYTH4 (BioGRID) [PMID 33961781]; DMAP1 (BioGRID) [PMID 33961781]; DZIP3 (IntAct/BioGRID) [PMID 27173435]; E2F1 (BIND) [PMID 11799066, 11799067, 15706352, 15731768]; E2F2 (BIND) [PMID 15706352]; E2F3 (BIND) [PMID 15706352]; E2F4 (BIND) [PMID 11799066, 11799067, 15525513, 15706352, 15782160, 15861133]; EGR2 (BIND) [PMID 11909874]; EGR3 (BIND) [PMID 11909874]; EIPR1 (IntAct/BioGRID) [PMID 27173435]; ELAVL1 (BioGRID) [PMID 19322201].
TUFT1 interacts with EXOC1 (IntAct/BioGRID) [PMID 28514442, 33961781]; FOXA1 (BioGRID) [PMID 30572598]; FOXM1 (BIND) [PMID 15654331]; GIT2 (IntAct/BioGRID) [PMID 27173435]; GOLGA5 (IntAct/BioGRID) [PMID 27173435]; GRIPAP1 (IntAct/BioGRID) [PMID 27173435]; GUCY2D (BioGRID) [PMID 33961781]; HAUS6 (IntAct/BioGRID) [PMID 27173435]; HMG20A (IntAct/BioGRID) [PMID 27173435]; HNF4A (BIND) [PMID 14988562]; ING5 (BioGRID) [PMID 33961781]; JARID2 (BIND) [PMID 15542826]; JUN (BIND) [PMID 15546613]; KAT5 (IntAct/BioGRID) [PMID 25416956]; KDM1A (IntAct/BioGRID) [PMID 27173435]; KDM5A (BIND) [PMID 15949438]; LMO2 (IntAct/BioGRID) [PMID 25416956]; LMO3 (IntAct/BioGRID) [PMID 32296183]; MAX (IntAct/BioGRID) [PMID 27173435]; MBD1 (BIND) [PMID 14633992]; MECP2 (BIND) [PMID 14633992]; MED6 (BIND) [PMID 15808511]; NCKAP5L (IntAct/BioGRID) [PMID 27173435]; NME7 (IntAct/BioGRID) [PMID 21988832]; NSMCE4A (BioGRID) [PMID 26186194, 33961781].
TUFT1 interacts with NUF2 (IntAct/BioGRID) [PMID 27173435]; OIP5 (IntAct/BioGRID) [PMID 27173435]; PARP1 (BIND) [PMID 15808511]; PHF21A (IntAct/BioGRID) [PMID 27173435]; PHLDB3 (IntAct/BioGRID) [PMID 27173435]; PKN3 (IntAct/BioGRID) [PMID 27173435]; POLR2A (BIND) [PMID 15899964]; PRR14L (BioGRID) [PMID 33961781]; PSMD9 (IntAct/BioGRID) [PMID 27173435]; RABEP1 (IntAct/BioGRID) [PMID 27173435]; RABGAP1 (IntAct/BioGRID) [PMID 26186194, 28514442, 33961781]; RABGAP1L (IntAct/BioGRID) [PMID 26186194, 27173435, 28514442, 33961781]; RABGEF1 (IntAct/BioGRID) [PMID 27173435]; RB1 (BIND) [PMID 15949438]; RBL2 (BIND) [PMID 15525513, 15861133]; RCOR1 (IntAct/BioGRID) [PMID 27173435]; RHOBTB1 (BIND) [PMID 15949438]; RPRD1A (IntAct/BioGRID) [PMID 27173435]; SMARCA4 (BIND) [PMID 15780937]; SMC6 (IntAct/BioGRID) [PMID 26186194, 28514442, 33961781]; STRN (IntAct/BioGRID) [PMID 27173435]; TAF1 (BIND) [PMID 12808131, 15899964, 15988478]; TFIP11 (BioGRID/HPRD) [PMID 10806191]; TFPT (IntAct/BioGRID) [PMID 27173435]; THAP11 (IntAct/BioGRID) [PMID 27173435].
TUFT1 interacts with THRA (BIND) [PMID 15808511]; TRIM27 (IntAct/BioGRID) [PMID 21516116, 25416956]; VPS50 (IntAct/BioGRID) [PMID 27173435]; VPS51 (IntAct/BioGRID) [PMID 27173435]; VPS53 (IntAct/BioGRID) [PMID 27173435]; YEATS4 (IntAct/BioGRID) [PMID 27173435]; ZBTB33 (BIND) [PMID 15543138]; ZYX (IntAct/BioGRID) [PMID 21516116, 26186194, 28514442, 29892012, 31515488, 33961781].